Organism: Homo sapiens
Source: ChEA3 tissue library, all tissues
Content: genes co-expressed with the factor in samples of this tissue

Co-expressed genes (300):
SULT1A1 PCNX2 GBP1P1 CDC42SE1 PPM1N GPR35 RNASEH2B ANKRD13D MTHFD2P1 MVP DCUN1D3 PDGFA STAT6 HMGN1P14 CDKL1 LRRC37A KLLN UBTFL9 SLC25A48 SSH1 GRK2 EMX2 RP11-93O17.2 ARRB2 RPS3AP46
ARAP1 SPI1 FMNL1 LILRA5 TCIRG1 SFI1 WAS EFHD2 ARHGAP4 NADK HCK ARHGAP30 ARHGAP45 ITGAX APOBR MYO1F RIN3 GMIP VASP NCF1B HTATSF1P1 PLCB2 SECTM1 GPSM3 THEMIS2
ADGRE5 VSIR HLA-B NFAM1 SDC3 FGR CYTH4 OSCAR GNAI2 CHST5 CSF2RA ABTB1 LILRB3 SMAP2 ALOX5 NCF2 SCUBE1 PTAFR CSK ARHGAP27 TYMP UNC93B1 ZNF688 GCM1 ABCA7
HCLS1 LRRC25 EHBP1L1 ADAM8 NCF1 CORO1A SH3BP1 PTGIR IL17RA TNFRSF1B NBEAL2 DNAJB5P1 CCDC88B CYTH1 TNFRSF14 OGFR TRAPPC14 ARHGEF1 CFP LAPTM5 TYK2 LRCH4 GPR85 GRK6 CD47
ZDHHC18 PLEKHO2 HLA-A FAM53B HLA-E FFAR2 PPP1R18 CYBA MYO9B HK3 CSF2RB PARVG SLC12A9 NCF4 ATG16L2 FPR1 RPS6KA1 KRTAP5-4 STXBP2 CTSS RAB12 PTPN6 CTDSP1 PRKCD FRAT1
NCF1C DCAF15 RP11-354K4.1 LGALS9 ABC7-42418200C9.1 DPEP2 PSD4 SBNO2 TGFB1 MGAT1 TFEB RP5-928E24.4 ZNF414 KLF13 PARP10 PILRA HLA-C CD300LB PSTPIP1 MAN2B1 RASGRP2 DPP9 LILRB2 DENND4B FGD3
AP5B1 MAPKBP1 ADRB1 BTN3A2 TLR2 RGS14 R3HDM4 PIK3CD LYN RP11-43P5.1 RNF166 RP3-455H14.1 SIPA1 ARHGEF2 AKNA ZNF66 RIPOR2 MYO3B IRF1 TLR8 PIK3R5 CEACAM3 ZNF578 CXCR1 SHKBP1
PLEKHO1 ARHGAP9 SUN2 SIGLEC9 MAP3K3 TAP1 PPM1M RPS2P45 XPO6 MTA2 LSP1 CYBC1 SIGLEC5 CORO7 C5AR1 EVI2B CLASRP ANAPC2 SELPLG IL4R NCKAP1L DOK3 PPARA PPP1R9B RELT
NOD2 RASGRP4 MPEG1 LFNG ELF4 P2RY13 TEPSIN TTC39C SLC43A2 DOK2 NLRC5 TNFRSF10C USF2 TREML2 ICAM3 BCL3 MCL1 AOAH LILRA6 RAB5C XAB2 EFR3B CHST15 WIPF1 YPEL3
SYK CRTC2 GLT1D1 EML3 LILRA1 STK40 CXCR2 FKBP8 LILRA2 SLC11A1 MMP25 CACNA1A TMEM127 PBX2 ADCY7 MYO1G BCL6 IL10RA FPR2 ELL HRH2 RPGRIP1 RP11-38O23.4 DOCK2 LRP10
CSNK1G2 TNFSF13 RASAL3 CCR1 SLC15A3 RASSF2 FCN1 ARHGAP25 DNM2 AC008686.1 RARA COTL1 LCP1 SIRPB2 UNC13D MOB3A MAP3K11 JAML RASSF5 RHOG ATP2A3 ITGAM FBRS CSF3R KXD1
TRABD ARHGEF18 TMEM259 RXRA ADGRG3 CD4 TYROBP VDAC1P8 IL6R C11orf21 SP110 FCGR3A SIGLEC14 SAP25 VAV1 NLRP1 CD14 CD37 SIRPB1 VNN2 WDR81 SH3BP5L GAK DENND3 PLBD1

Transcription factor: USF1 (upstream transcription factor 1)
